Set: pde4d3
Species: Homo sapiens
Database: Harmonizome dataset GeneRIF Biological Term Annotations
Set type: biological term
Association: gene-biological term associations from literature-supported statements describing functions of genes
Measurement: association by literature curation

Genes (9):
ADCY2, ADCY9, AKAP6, AKAP9, KCNE1, KCNQ1, PDE4D, PPP2CA, PRKACA
